COPII vesicle coat
Candida dubliniensis CD36, Gene Ontology annotations

One of two multimeric complexes that forms a membrane vesicle coat. COPII is best characterized in S. cerevisiae, where the subunits are called Sar1p, Sec13p, Sec31p, Sec23p, and Sec24p. Vesicles with COPII coats are found associated with endoplasmic reticulum (ER) membranes at steady state.

Identifier: GO:0030127
Parent terms: is a vesicle coat; part of ER to Golgi transport vesicle membrane
Aspect: cellular component
Evidence codes: IEA electronic annotation

Genes annotated directly (2):
- CD36_71500 (uncharacterized protein): part of, IEA
- CD36_82060 (uncharacterized protein): part of, IEA
